Organism: Homo sapiens
Source: Harmonizome dataset GO Molecular Function Annotations 2025
Set type: molecular function
Association: gene-molecular function associations from curated gene annotations
Measurement: association by literature curation

Genes (13):
DAGLA, LIPG, LIPC, PNLIPRP2, PNPLA2, LPL, PNLIP, PNLIPRP1, LIPN, PNLIPRP3, PNPLA3, LIPK, LIPM

Gene list: lipoprotein lipase activity
Catalysis of the reaction: triacylglycerol + H2O = diacylglycerol + a carboxylate, where the triacylglycerol is part of a lipoprotein. (Gene Ontology, GO_0004465)
Link: http://amigo.geneontology.org/amigo/term/GO:0004465
